DIGOXIGENIN
Homo sapiens, DGIdb

Targets (4):
- SMAD3 (SMAD family member 3): DTC
- IDH1 (isocitrate dehydrogenase (NADP(+)) 1): DTC
- PAX8 (paired box 8): DTC
- NFE2L2 (NFE2 like bZIP transcription factor 2): DTC
